MAGI3 (Homo sapiens): relations recorded in MSigDB transcription factor motif sets

MAGI3 has its expression controlled by FOXO4; HSF1; MEIS1; NKX2-1; SRY; TCF3; TFDP1.